Organism: Homo sapiens
Source: DGIdb

Targets (4):
- CYP2C19 (cytochrome P450 family 2 subfamily C member 19): DTC
- CYP2D6 (cytochrome P450 family 2 subfamily D member 6 (gene/pseudogene)): DTC
- CYP3A4 (cytochrome P450 family 3 subfamily A member 4): DTC
- TSHR (thyroid stimulating hormone receptor): DTC

Compound: DEGUELIN
